Compound: PD081311
Species: Homo sapiens
Database: Probes & Drugs

Targets (5):
- MAPK9 (mitogen-activated protein kinase 9): biochemical pActivity 5.22
- KDR (kinase insert domain receptor): biochemical pActivity 5.94
- KIT (KIT proto-oncogene, receptor tyrosine kinase): biochemical pActivity 6.38
- LCK (LCK proto-oncogene, Src family tyrosine kinase): biochemical pActivity 5.44
- MAPK14 (mitogen-activated protein kinase 14): biochemical pActivity 9.22
